indirect flight muscle motor neuron DLMN5
Drosophila melanogaster, FlyBase phenotype annotations (phenotypic class, or the anatomical structure affected)

Motor neuron that innervates the dorsal longitudinal indirect flight muscles 5 and 6 (45a and b) (Ikeda and Koenig, 1988). It has a very large soma, located contralateral to its innervated muscles, near the dorsal midline between the pro- and meso-thoracic neuromeres (Ikeda and Koenig, 1988). Its dendrites are mainly contralateral, but also some ipsilateral, to its soma, in the dorsal mesothoracic neuromere (Ikeda and Koenig, 1988). Its axon exits the ventral nerve cord in the posterior dorsal mesothoracic nerve (Ikeda and Koenig, 1988).

Identifier: FBbt:00004079
Synonyms: DLMN5; flight muscle motor neuron MN5; indirect flight flight muscle 45a-b motor neuron; indirect flight flight muscle DLM5-6 motor neuron; indirect flight muscle motor neuron DLMNa/b; indirect flight muscle motor neuron MN5
Parent terms: is a DLM motor neuron

Genes whose perturbation gives this phenotype (6):
- cac (cacophony): cac<NT27> (heat sensitive) PMID:22183725
- Ca-alpha1T (Ca[2+]-channel protein alpha[[1]] subunit T): Ca-α1T<del> PMID:22183725
- nAChRalpha7 (nicotinic Acetylcholine Receptor alpha7): nAChRα7<unspecified> PMID:23293292
- Fas2 (Fasciclin 2): Fas2<e76> PMID:16055111
- tim (timeless): tim<01> PMID:17443798; tim<04> PMID:17443798; tim<03> PMID:17443798
- per (period): per<01> PMID:17443798
